# APOC2

Organism: Homo sapiens
Source: Harmonizome dataset Pathway Commons Protein-Protein Interactions
Set type: interacting protein
Association: protein-protein associations from low-throughput or high-throughput protein-protein interaction data
Measurement: association by data aggregation

apolipoprotein C-II. This gene encodes a lipid-binding protein belonging to the apolipoprotein gene family. The protein is secreted in plasma where it is a component of very low density lipoprotein. This protein activates the enzyme lipoprotein lipase, which hydrolyzes triglycerides and thus provides free fatty acids for cells. Mutations in this gene cause hyperlipoproteinemia type IB, characterized by hypertriglyceridemia, xanthomas, and increased risk of pancreatitis and early atherosclerosis. This gene is present in a cluster with other related apolipoprotein genes on chromosome 19. Naturally occurring read-through transcription exists between this gene and the neighboring upstream apolipoprotein C-IV (APOC4) gene. [provided by RefSeq, Mar 2011] (NCBI Entrez Gene Database, 344)

Genes (193):
HPX, CRB1, EPYC, SERPINA1, SCAF1, RANBP3, AGA, COL6A6, KRT6B, IGHG2, SLC25A13, LPL, PRSS3, AHSG, GC, C1S, IGFALS, HP, SPTLC2, ITIH1, LDB3, LRP12, SHBG, CLCA2, IGLL5,
OR2T6, LAT, APOC3, A2M, KRT16, NLRC4, OR3A2, C4A, SLC1A5, AMPD3, LRP2, GSN, KRT14, ITIH4, TIAM1, EXOC6, ASPM, CDCP1, PDZRN4, CP, KLC1, KCNMA1, VTN, ETF1, ITGA2,
APOB, SPAST, PEG3, GARIN5B, FGG, C1R, TSC22D1, PLA2G4F, AP1M1, ST13, RESF1, APOA4, SETX, ADRA1B, KRT9, AMBP, C4BPB, GCC2, DUOX1, A1BG, HSPG2, KIRREL1, CD5L, GFAP, KIAA0753,
CST3, HRG, CROT, PROS1, PPBP, TLN2, DICER1, UBE2L3, FGA, SLC9A8, SDC1, CAMTA1, DDB1, NCOA3, PON3, LRP10, JARID2, CHKB, FN1, PCDH1, C4BPA, ORM2, APCS, OBSL1, GABBR1,
TTN, PDE4B, AP4E1, SACS, APOE, KRT6A, RANBP2, CABLES1, KNG1, DMD, IGLC2, KRT10, CFD, DGKG, F7, LBP, ALB, KRT5, THRAP3, PF4V1, KRT1, LUM, KLK3, C9, C6,
NPHS1, PRSS3P2, IGDCC4, FGB, SCN5A, SERPING1, ZNF232, APOA2, CFH, IGHG1, SERPIND1, SH3BP5, APOA1, CACNA1I, CRYAB, HNF4A, APOM, RYR2, APOA5, LRP1, GJC2, PLG, MYL4, IGKC, SLA2,
C3, ZNF292, CFB, DNA2, TRIM33, CLU, CDC45, PLAG1, HPR, PON1, ITIH2, APOC1, QTRT2, SORBS3, GRAP2, RLF, SAA2, CEP44, DERL1, KRT13, SPATA31A7, F2, LRP8, OR8D2, OPTN,
ITGB5, ATM, SGO2, PALB2, PCED1B, CNOT1, HBA2, MYLK3, GCN1, MIA2, TRAPPC11, KIAA0232, SAA4, TTPAL, TTR, DCD, LDLR, PHC3

Link: http://www.ncbi.nlm.nih.gov/gene/344
